hydrocarbon catabolic process
Mus musculus, Gene Ontology annotations

The chemical reactions and pathways resulting in the breakdown of a hydrocarbon, a compound consisting of carbon and hydrogen only.

Identifier: GO:0120253
Synonyms: hydrocarbon breakdown; hydrocarbon catabolism; hydrocarbon degradation
Parent terms: is a catabolic process; is a hydrocarbon metabolic process
Child terms with annotated genes: terpene catabolic process (2); naphthalene catabolic process (1)
Aspect: biological process
Evidence codes: IMP mutant phenotype

Genes annotated directly (1):
- Ephx1 (epoxide hydrolase 1, microsomal): acts upstream of or within, IMP PMID:10446164

Further genes annotated to more specific terms (3):
- Cyp2f2 (cytochrome P450, family 2, subfamily f, polypeptide 2)
- Bco2 (beta-carotene oxygenase 2)
- Bco1 (beta-carotene oxygenase 1)
